# HDAC5 (histone deacetylase 5)

Organism: Homo sapiens
Source: TFLink, small-scale evidence

Targets (8):
- IGF2 (insulin like growth factor 2): inferred by curator [TRRUST]; PMID 29087512, 19666599
- SLC2A4 (solute carrier family 2 member 4): inferred by curator [TRRUST]; PMID 29087512, 22991226, 23899560
- YY1 (YY1 transcription factor): inferred by curator [TRRUST]; PMID 29087512, 18632988
- MEF2A (myocyte enhancer factor 2A): inferred by curator [TRRUST]; PMID 10748098, 29087512, 15194749
- FGF2 (fibroblast growth factor 2): inferred by curator [TRRUST]; PMID 19351956, 29087512
- WT1 (WT1 transcription factor): inferred by curator [TRRUST]; PMID 18064385, 29087512
- SLC2A1 (solute carrier family 2 member 1): inferred by curator [TRRUST]; PMID 29087512, 22991226
- SLIT2 (slit guidance ligand 2): inferred by curator [TRRUST]; PMID 19351956, 29087512
